# Iloperidone

Organism: Homo sapiens
Source: DSigDB
Evidence: text mining of abstracts

Genes named with it (2):
- CYP2C8 (cytochrome P450 family 2 subfamily C member 8): PMID 23277250, 20830317, 24897292, 21034370, 24206391
- PRL (prolactin): PMID 23723555, 22217439, 24666329, 23312567, 20830317, 21034370
